Phenotype: Convex nasal ridge
Species: Homo sapiens
Database: Human Phenotype Ontology gene annotations
Description: Nasal ridge curving anteriorly to an imaginary line that connects the nasal root and tip. The nose appears often also prominent, and the columella low.
Identifier: HP:0000444
Synonyms: Beaked nose; Beaklike protrusion; Convex dorsum of nose; Convex nasal dorsum; Hooked nose; Polly beak nasal deformity
Parent terms: is a Abnormal nasal dorsum morphology

Genes with this phenotype in their diseases (101):
- ADAR (adenosine deaminase RNA specific): Aicardi-Goutières syndrome (ORPHA:51, frequent)
- ALG9 (ALG9 alpha-1,2-mannosyltransferase): Gillessen-Kaesbach-Nishimura syndrome (OMIM:263210, 20/20); ALG9-CDG (ORPHA:79328, occasional)
- APC (APC regulator of Wnt signaling pathway): Cenani-Lenz syndrome (ORPHA:3258, occasional)
- ASH1L (ASH1 like histone lysine methyltransferase): intellectual developmental disorder, autosomal dominant 52 (OMIM:617796, 1/1)
- ASPH (aspartate beta-hydroxylase): facial dysmorphism-lens dislocation-anterior segment abnormalities-spontaneous filtering blebs syndrome (OMIM:601552, 23/23)
- ATP6V1E1 (ATPase H+ transporting V1 subunit E1): autosomal recessive cutis laxa type 2C (OMIM:617402, 6/6)
- ATP7A (ATPase copper transporting alpha): occipital horn syndrome (OMIM:304150)
- ATR (ATR checkpoint kinase): familial cutaneous telangiectasia and oropharyngeal predisposition cancer syndrome (OMIM:614564, 4/24); Seckel syndrome 1 (OMIM:210600); Seckel syndrome (ORPHA:808, very frequent)
- ATRIP (ATR interacting protein): Seckel syndrome (ORPHA:808, very frequent)
- BANF1 (barrier to autointegration nuclear assembly factor 1): Nestor-Guillermo progeria syndrome (OMIM:614008, 2/2)
- C12orf57 (chromosome 12 open reading frame 57): temtamy syndrome (OMIM:218340)
- CCDC22 (CCC complex scaffolding subunit CCDC22): Ritscher-Schinzel syndrome 2 (OMIM:300963)
- CENPE (centromere protein E): Seckel syndrome (ORPHA:808, very frequent)
- CENPT (centromere protein T): short stature and microcephaly with genital anomalies (OMIM:618702, 1/2)
- CEP152 (centrosomal protein 152): Seckel syndrome 5 (OMIM:613823, 8/8); Seckel syndrome (ORPHA:808, very frequent)
- CEP295 (centrosomal protein 295): Seckel syndrome (ORPHA:808, very frequent)
- CEP63 (centrosomal protein 63): Seckel syndrome (ORPHA:808, very frequent)
- CHD6 (chromodomain helicase DNA binding protein 6): Hallermann-Streiff syndrome (ORPHA:2108, very frequent)
- COG4 (component of oligomeric golgi complex 4): microcephalic osteodysplastic dysplasia, Saul-Wilson type (OMIM:618150, 6/14); Microcephalic osteodysplastic dysplasia, Saul-Wilson type (ORPHA:85172, very frequent)
- COL1A1 (collagen type I alpha 1 chain): osteogenesis imperfecta type 2 (OMIM:166210)
- COL1A2 (collagen type I alpha 2 chain): osteogenesis imperfecta type 2 (OMIM:166210)
- COL3A1 (collagen type III alpha 1 chain): Acrogeria (ORPHA:2500, frequent)
- CPAP (centrosome assembly and centriole elongation protein): Seckel syndrome (ORPHA:808, very frequent)
- CPLX1 (complexin 1): Wolf-Hirschhorn syndrome (OMIM:194190, frequent)
- CREBBP (CREB binding lysine acetyltransferase): Rubinstein-Taybi syndrome due to 16p13.3 microdeletion (ORPHA:353281, frequent); Rubinstein-Taybi syndrome due to CREBBP mutations (OMIM:180849, 8/8); Rubinstein-Taybi syndrome due to CREBBP mutations (ORPHA:353277, frequent)
- CSGALNACT1 (chondroitin sulfate N-acetylgalactosaminyltransferase 1): skeletal dysplasia, mild, with joint laxity and advanced bone age (OMIM:618870, 2/2)
- CTBP1 (C-terminal binding protein 1): Wolf-Hirschhorn syndrome (OMIM:194190, frequent)
- CTSK (cathepsin K): Pycnodysostosis (ORPHA:763, frequent)
- DNA2 (DNA replication helicase/nuclease 2): Seckel syndrome 8 (OMIM:615807, 2/2); Seckel syndrome (ORPHA:808, very frequent)
- DONSON (DNA replication fork stabilization factor DONSON): Meier-Gorlin syndrome 10 (OMIM:621528, 1/1); microcephaly, short stature, and limb abnormalities (OMIM:617604, 5/29); microcephaly-micromelia syndrome (OMIM:251230)
- DPF2 (double PHD fingers 2): Coffin-Siris syndrome 7 (OMIM:618027, 1/8)
- EFEMP2 (EGF-like fibulin extracellular matrix protein 2): cutis laxa, autosomal recessive, type 1B (OMIM:614437, 1/1)
- ELN (elastin): cutis laxa, autosomal dominant 1 (OMIM:123700, 1/3)
- EMILIN1 (elastin microfibril interfacer 1): arterial tortuosity-bone fragility syndrome (OMIM:620908, 3/5)
- EP300 (EP300 lysine acetyltransferase): Rubinstein-Taybi syndrome due to EP300 haploinsufficiency (ORPHA:353284, frequent); Rubinstein-Taybi syndrome due to CREBBP mutations (OMIM:180849, 8/8); Rubinstein-Taybi syndrome due to EP300 haploinsufficiency (OMIM:613684, 1/4)
- ERCC2 (ERCC excision repair 2, TFIIH core complex helicase subunit): cerebrooculofacioskeletal syndrome 2 (OMIM:610756, 2/2)
- ERCC4 (ERCC excision repair 4, endonuclease catalytic subunit): XFE progeroid syndrome (OMIM:610965, 1/1)
- FGFR2 (fibroblast growth factor receptor 2): Saethre-Chotzen syndrome (ORPHA:794, frequent); Crouzon syndrome (OMIM:123500, 8/8); Apert syndrome (ORPHA:87, frequent); 3 more
- FGFR3 (fibroblast growth factor receptor 3): Saethre-Chotzen syndrome (ORPHA:794, frequent); Crouzon syndrome-acanthosis nigricans syndrome (ORPHA:93262, occasional)
- FGFRL1 (fibroblast growth factor receptor like 1): Wolf-Hirschhorn syndrome (OMIM:194190, frequent)
- GON4L (gon-4 like): Li-Takada-Miyake syndrome (OMIM:621212, 2/3)
- GRIP1 (glutamate receptor interacting protein 1): Fraser syndrome 3 (OMIM:617667, 1/1)
- IFIH1 (interferon induced with helicase C domain 1): Aicardi-Goutières syndrome (ORPHA:51, frequent)
- IL11RA (interleukin 11 receptor subunit alpha): craniosynostosis and dental anomalies (OMIM:614188, 1/2)
- ITCH (itchy E3 ubiquitin protein ligase): syndromic multisystem autoimmune disease due to ITCH deficiency (OMIM:613385, 1/1)
- LEMD2 (LEM domain nuclear envelope protein 2): Marbach-Rustad progeroid syndrome (OMIM:619322, 1/2)
- LETM1 (leucine zipper and EF-hand containing transmembrane protein 1): Wolf-Hirschhorn syndrome (OMIM:194190, frequent)
- LIG4 (DNA ligase 4): LIG4 syndrome (ORPHA:99812, frequent)
- LMNA (lamin A/C): restrictive dermopathy 2 (OMIM:619793, 1/2); mandibuloacral dysplasia with type A lipodystrophy (OMIM:248370, 1/1); Atypical Werner syndrome (ORPHA:79474, very frequent); 1 more
- LRP4 (LDL receptor related protein 4): Cenani-Lenz syndrome (ORPHA:3258, occasional)
- LSM11 (LSM11, U7 small nuclear RNA associated): Aicardi-Goutières syndrome (ORPHA:51, frequent)
- LTBP1 (latent transforming growth factor beta binding protein 1): cutis laxa, autosomal recessive, type 2E (OMIM:619451, 7/8)
- MBTPS2 (membrane bound transcription factor peptidase, site 2): BRESEK syndrome (ORPHA:85284, frequent)
- MEIS2 (Meis homeobox 2): Cleft palate-congenital heart defect-intellectual disability syndrome due to 15q14 microdeletion (ORPHA:261190, occasional)
- MGAT2 (alpha-1,6-mannosyl-glycoprotein 2-beta-N-acetylglucosaminyltransferase): MGAT2-congenital disorder of glycosylation (OMIM:212066, 2/3); MGAT2-CDG (ORPHA:79329, occasional)
- NBN (nibrin): Nijmegen breakage syndrome (ORPHA:647, very frequent)
- NEK9 (NIMA related kinase 9): NEK9-related lethal skeletal dysplasia (OMIM:617022, 1/4)
- NHEJ1 (non-homologous end joining factor 1): Cernunnos-XLF deficiency (ORPHA:169079, very frequent)
- NIN (ninein): Seckel syndrome (ORPHA:808, very frequent)
- NSD2 (nuclear receptor binding SET domain protein 2): Wolf-Hirschhorn syndrome (OMIM:194190, frequent)
- NSMCE2 (NSE2 SUMO ligase component of SMC5/6 complex): Seckel syndrome (ORPHA:808, very frequent)
- NUP188 (nucleoporin 188): sandestig-stefanova syndrome (OMIM:618804, 2/2)
- NUP85 (nucleoporin 85): Seckel syndrome (ORPHA:808, very frequent)
- PCNT (pericentrin): Seckel syndrome (ORPHA:808, very frequent)
- PDGFRB (platelet derived growth factor receptor beta): acroosteolysis-keloid-like lesions-premature aging syndrome (OMIM:601812, 1/4)
- PEX1 (peroxisomal biogenesis factor 1): peroxisome biogenesis disorder 1B (OMIM:601539)
- PLAAT3 (phospholipase A and acyltransferase 3): lipodystrophy, familial partial, type 9 (OMIM:620683, 1/7)
- PLK4 (polo like kinase 4): Seckel syndrome (ORPHA:808, very frequent)
- POLD1 (DNA polymerase delta 1, catalytic subunit): mandibular hypoplasia-deafness-progeroid syndrome (OMIM:615381)
- POLR3A (RNA polymerase III subunit A): Wiedemann-Rautenstrauch syndrome (OMIM:264090, 7/7); Wiedemann-Rautenstrauch syndrome (ORPHA:3455, very frequent)
- PPP2R3C (protein phosphatase 2 regulatory subunit B''gamma): gonadal dysgenesis, dysmorphic facies, retinal dystrophy, and myopathy (OMIM:618419, 4/4)
- PRPS1 (phosphoribosyl pyrophosphate synthetase 1): phosphoribosylpyrophosphate synthetase superactivity (OMIM:300661, 1/1)
- PTF1A (pancreas associated transcription factor 1a): permanent neonatal diabetes mellitus-pancreatic and cerebellar agenesis syndrome (OMIM:609069)
- RBBP8 (RB binding protein 8, endonuclease): Seckel syndrome (ORPHA:808, very frequent)
- RLIM (ring finger protein, LIM domain interacting): intellectual disability, X-linked 61 (OMIM:300978, 1/3)
- RMRP (RNA component of mitochondrial RNA processing endoribonuclease): Cartilage-hair hypoplasia (ORPHA:175, very frequent)
- RNASEH2A (ribonuclease H2 subunit A): Aicardi-Goutieres syndrome 4 (OMIM:610333); Aicardi-Goutières syndrome (ORPHA:51, frequent)
- RNASEH2B (ribonuclease H2 subunit B): Aicardi-Goutières syndrome (ORPHA:51, frequent)
- RNASEH2C (ribonuclease H2 subunit C): Aicardi-Goutières syndrome (ORPHA:51, frequent)
- RNU7-1 (RNA, U7 small nuclear 1): Aicardi-Goutières syndrome (ORPHA:51, frequent)
- RUNX2 (RUNX family transcription factor 2): metaphyseal dysplasia-maxillary hypoplasia-brachydacty syndrome (OMIM:156510)
- SAMHD1 (SAM and HD domain containing deoxynucleoside triphosphate triphosphohydrolase 1): Aicardi-Goutières syndrome (ORPHA:51, frequent)
- SATB2 (SATB homeobox 2): SATB2-associated syndrome due to a chromosomal rearrangement (ORPHA:251028, occasional); 2q32q33 deletion syndrome (ORPHA:251019, occasional)
- SCARF2 (scavenger receptor class F member 2): van den Ende-Gupta syndrome (OMIM:600920, 4/4)
- SLC25A24 (solute carrier family 25 member 24): Fontaine progeroid syndrome (OMIM:612289, 4/4)
- SLC2A10 (solute carrier family 2 member 10): arterial tortuosity syndrome (OMIM:208050, 8/14)
- TAF4 (TATA-box binding protein associated factor 4): intellectual developmental disorder, autosomal dominant 73 (OMIM:620450, 3/3)
- TBCE (tubulin folding cofactor E): Sanjad-Sakati syndrome (ORPHA:2323, very frequent); hypoparathyroidism-retardation-dysmorphism syndrome (OMIM:241410, 1/1)
- TM2D3 (TM2 domain containing 3): neurocardiorenal malformation syndrome (OMIM:621379, 1/1)
- TRAIP (TRAF interacting protein): Seckel syndrome 9 (OMIM:616777); Seckel syndrome (ORPHA:808, very frequent)
- TREX1 (three prime repair exonuclease 1): Aicardi-Goutières syndrome (ORPHA:51, frequent)
- TRIP13 (thyroid hormone receptor interactor 13): mosaic variegated aneuploidy syndrome 3 (OMIM:617598, 1/6)
- TWIST1 (twist family bHLH transcription factor 1): Saethre-Chotzen syndrome (ORPHA:794, frequent); Saethre-Chotzen syndrome (OMIM:101400)
- UBR1 (ubiquitin protein ligase E3 component n-recognin 1): Johanson-Blizzard syndrome (OMIM:243800)
- VPS13B (vacuolar protein sorting 13 homolog B): Cohen syndrome (OMIM:216550)
- WHCR (Wolf-Hirschhorn syndrome): Wolf-Hirschhorn syndrome (OMIM:194190, frequent)
- WRN (WRN RecQ like helicase): Werner syndrome (OMIM:277700, 2/2); Werner syndrome (ORPHA:902, very frequent)
- XRCC4 (X-ray repair cross complementing 4): short stature, microcephaly, and endocrine dysfunction (OMIM:616541)
- ZEB2 (zinc finger E-box binding homeobox 2): Mowat-Wilson syndrome due to a ZEB2 point mutation (ORPHA:261552, frequent); Mowat-Wilson syndrome due to monosomy 2q22 (ORPHA:261537, frequent)
- ZMPSTE24 (zinc metallopeptidase STE24): Mandibuloacral dysplasia with type B lipodystrophy (ORPHA:90154, frequent); Hutchinson-Gilford progeria syndrome (ORPHA:740, occasional); restrictive dermopathy 1 (OMIM:275210, 7/7)
- ZPR1 (ZPR1 zinc finger): growth restriction, hypoplastic kidneys, alopecia, and distinctive facies (OMIM:619321, 4/4)
